# MCM8-MCM9 complex

Organism: Canis lupus familiaris
Source: Gene Ontology annotations
Aspect: cellular component
Evidence codes: IEA electronic annotation

A hexameric protein complex composed of MCM8 and MCM9 and involved in homologous recombination repair following DNA interstrand cross-links.

Genes annotated directly (2):
- MCM8 (minichromosome maintenance 8 homologous recombination repair factor): part of, IEA
- MCM9 (minichromosome maintenance 9 homologous recombination repair factor): part of, IEA

Identifier: GO:0097362
Parent terms: is a MCM complex
